M16.77 Antigen presentation
Homo sapiens, BloodGen3 blood transcription modules

Module aggregate: A4
Method: co-expression across 16 blood transcriptome conditions

Genes (28):
- ZKSCAN7 (zinc finger with KRAB and SCAN domains 7)
- ACOT4 (acyl-CoA thioesterase 4)
- KIR3DL2 (killer cell immunoglobulin like receptor, three Ig domains and long cytoplasmic tail 2)
- KRT73 (keratin 73)
- C1orf21 (chromosome 1 open reading frame 21)
- TPTEP1 (TPTE pseudogene 1)
- PDGFD (platelet derived growth factor D)
- NCR3LG1 (natural killer cell cytotoxicity receptor 3 ligand 1)
- KIR3DL3 (killer cell immunoglobulin like receptor, three Ig domains and long cytoplasmic tail 3)
- ZNF841 (zinc finger protein 841)
- MAP3K12 (mitogen-activated protein kinase kinase kinase 12)
- KIR3DL1 (killer cell immunoglobulin like receptor, three Ig domains and long cytoplasmic tail 1)
- KIR2DS5 (killer cell immunoglobulin like receptor, two Ig domains and short cytoplasmic tail 5)
- SCAND2P (SCAN domain containing 2 pseudogene)
- HS.417262
- HS.535825
- KIR2DL1 (killer cell immunoglobulin like receptor, two Ig domains and long cytoplasmic tail 1)
- THG1L (tRNA-histidine guanylyltransferase 1 like)
- FAM174A (family with sequence similarity 174 member A)
- DTHD1 (death domain containing 1)
- ZNF385D (zinc finger protein 385D)
- COCH (cochlin)
- ACKR2 (atypical chemokine receptor 2)
- FLJ45337
- MS4A14 (membrane spanning 4-domains A14)
- LOC401720
- MRPL43 (mitochondrial ribosomal protein L43)
- CCL3L1 (C-C motif chemokine ligand 3 like 1)
